NR1I3 (nuclear receptor subfamily 1 group I member 3)
Homo sapiens, ChEA3 tissue library, cervix

Content: genes co-expressed with the factor in samples of this tissue

Co-expressed genes (300):
CYTIP GLRX CD53 RP11-382D8.5 CASP1 IGSF6 MS4A6A CLEC7A COMMD6 LY96 CLEC2B CTSS FBXO6 RP11-346I3.2 RP11-631M6.2 KCNJ2 RGS2 CARD16 TYROBP IFNGR1 LAMTOR3 COX17 ALOX5AP FTH1P10 ZPR1
GMFG CKLF EVI2A PDCL3 EVI2B SELENOK AIF1 TREM1 FCAR PILRA ITGAX CH17-60O17.11 IGHVII-44-2D CD3D VPS29 FERMT3 CD48 PTPRC CLEC12A RAMAC NEUROD2 AL592183.1 FGR LCMT2 CD69
CASP4 Z97634.3 ZNF665 CD28 B2M ARHGDIB LGALS2 ST8SIA4 NLRP3 TNFSF13B MEFV PLAUR KLRB1 BNIP3P28 SDCBP CWC25 ADGRE3 ZNF599 GMFB FCER1G ATP5PF NCF2 LYZ SINHCAFP3 HAVCR2
RP11-139K1.2 AQP9 RPL3P4 RENBP C9orf72 PNPLA8 BMPR1B HLA-DMA AMZ2P1 SLA ZNF302 RABGEF1 SLC9A4 LPAR4 SERPINA1 AC110926.4 HCLS1 CD86 RNF13 ATAD3C LCP1 PLEK COXFA4L3 CTC-539A10.7 AC090498.1
TMEM35B MRPS33 EAF2 CLEC2D PIK3R5 CD58 RP5-859M6.1 LCP2 RUNX3 PIK3CG ARHGAP15 CTC-338M12.13 IL2RG SLC7A7 GPR183 CLEC4E RP11-44F14.1 FCGR3A CD300E GPR84 LST1 ATG3 CTB-167G5.6 DYNLT1 GIMAP2
HLA-DPA1 NEDD4L JMJD1C APOBEC3A CCNH MAFF CXCL14 SERPINB9 BST1 CYBB PRAM1 ELOC PIK3AP1 AC073055.2 MILR1 THEMIS2 RPL7P50 NPL MRPS18C LILRB2 RP11-691N7.6 CABP7 FGL2 RP11-231P20.2 CTB-63M22.1
RGS1 CYSTM1 NOP10 TMBIM4 MNDA FGF23 IL17A MMP12 AIM2 RPL10P5 IFI30 MAEA RPL21P13 NAMPTP1 BCL2A1 NPFFR1 EIF1B FPR1 CSF2RB RPL21P131 RP11-771F20.1 RIT1 FCGR2B APOBEC3D TMEM50B
RASGEF1B LY86 RPL34 RGS10 AC016708.2 DGKB RP11-864N7.2 SH2D1A RP11-588L15.1 SIGLEC15 TBC1D7 SAMSN1 PHACTR1 HAMP CTLA4 MTRNR2L3 RPL24P8 RGS18 ITM2A GPM6A SLAMF6 NCALD RP11-1072C15.1 RP11-553N16.1 ASAH1
LIMS1 CKLF-CMTM1 AL513523.1 AL513523.2 TPMT TFEC NSRP1 RPL36AL RALYL ARSK LSM3 ANKRD12 S100A12 TMEM130 TRAT1 SHOC2 NRBF2 ZNF708 MRPL57 TMEM71 AC017079.4 RHBG TANK SRGN MAP3K13
CLEC4A LPXN C3AR1 LILRA2 SLC16A10 NMI CAMK2B SDS NPC2 FPR3 CREM TLCD3B NFKBID PTPRE CHURC1-FNTB RPL36A-HNRNPH2 C1orf54 ATP6V0E1 RP11-7F17.1 LAIR1 RP11-706O15.8 MAFB ST3GAL6 CYP3A43 LRRC34
RP11-1348G14.1 FYB1 AHDC1 BIN2 SCAPER BID RBX1 FCRL2 OSTF1 EREG POMP SELL SS18L2 GABARAPL2 CSF1R ARFGAP3 RPL3P12 GPR65 RPS6P20 AC016739.2 ATP5MG SNAP23 COQ10B ATP5F1A GCA
TPRKB DBI CPVL C1orf162 IRF2 ANKRD44 CACNG2 CLEC5A IAH1 TAX1BP1 RASGRP4 MYL12A DNAJC15 PECAM1 ARHGAP25 RP11-48B14.1 MTND1P23 RP11-203F10.6 PCDHA5 RP11-745O10.4 TBK1 RNASE6 MTND4P30 SCYL3 FCER1A
